# arrhythmogenic right ventricular dysplasia 14

Organism: Drosophila melanogaster
Source: Alliance of Genome Resources disease annotations
Evidence codes: IEA electronic annotation

An arrhythmogenic right ventricular dysplasia that characterized by palpitations, chest pain, and presyncope and that has material basis in heterozygous mutation in the CDH2 gene on chromosome 18q12.

Associated genes (1):
- shg (shotgun): implicated via orthology, IEA based on CDH2 (Hsa)

Identifier: DOID:0080959
Synonyms: arrhythmogenic right ventricular cardiomyopathy 14; ARVC14; ARVD14; familial arrhythmogenic right ventricular dysplasia 14
Parent terms: is a arrhythmogenic right ventricular cardiomyopathy; is a autosomal dominant disease
